Gene list: livercancerdown
Species: Homo sapiens
Database: Enrichr library Enrichr Users Contributed Lists 2020
Set type: gene lists contributed by users
Resource: https://maayanlab.cloud/Enrichr

Genes (136):
- ACKR5 (atypical chemokine receptor 5)
- ADGRG7 (adhesion G protein-coupled receptor G7)
- ADGRL2 (adhesion G protein-coupled receptor L2)
- ADH1A (alcohol dehydrogenase 1A (class I), alpha polypeptide)
- ADH1B (alcohol dehydrogenase 1B (class I), beta polypeptide)
- ADH1C (alcohol dehydrogenase 1C (class I), gamma polypeptide)
- ADRA1A (adrenoceptor alpha 1A)
- AKR1D1 (aldo-keto reductase family 1 member D1)
- ALDOB (aldolase, fructose-bisphosphate B)
- ANXA8 (annexin A8)
- ANXA8L1 (annexin A8 like 1)
- APOF (apolipoprotein F)
- BBOX1 (gamma-butyrobetaine hydroxylase 1)
- BEX1 (brain expressed X-linked 1)
- BEX2 (brain expressed X-linked 2)
- BMP10 (bone morphogenetic protein 10)
- BMP5 (bone morphogenetic protein 5)
- C7 (complement C7)
- C9 (complement C9)
- CAMK2B (calcium/calmodulin dependent protein kinase II beta)
- CASR (calcium sensing receptor)
- CD1D (CD1d molecule)
- CD209 (CD209 molecule)
- CD5L (CD5 molecule like)
- CDA (cytidine deaminase)
- CFP (complement factor properdin)
- CFTR (CF transmembrane conductance regulator)
- CLDN10 (claudin 10)
- CLEC12A (C-type lectin domain family 12 member A)
- CNKSR1 (connector enhancer of kinase suppressor of Ras 1)
- COL25A1 (collagen type XXV alpha 1 chain)
- COLEC10 (collectin subfamily member 10)
- CRHBP (corticotropin releasing hormone binding protein)
- CXCL12 (C-X-C motif chemokine ligand 12)
- CXCL14 (C-X-C motif chemokine ligand 14)
- CYP1A2 (cytochrome P450 family 1 subfamily A member 2)
- CYP26A1 (cytochrome P450 family 26 subfamily A member 1)
- CYP2A13 (cytochrome P450 family 2 subfamily A member 13)
- CYP2A6 (cytochrome P450 family 2 subfamily A member 6)
- CYP2A7 (cytochrome P450 family 2 subfamily A member 7)
- CYP2B6 (cytochrome P450 family 2 subfamily B member 6)
- CYP2E1 (cytochrome P450 family 2 subfamily E member 1)
- CYP39A1 (cytochrome P450 family 39 subfamily A member 1)
- CYP4A11 (cytochrome P450 family 4 subfamily A member 11)
- CYP4A22 (cytochrome P450 family 4 subfamily A member 22)
- DACH1 (dachshund family transcription factor 1)
- DCN (decorin)
- DMRTC1 (DMRT like family C1)
- DMRTC1B (DMRT like family C1B)
- DNASE1L3 (deoxyribonuclease 1L3)
- DPT (dermatopontin)
- ECM1 (extracellular matrix protein 1)
- EPCAM (epithelial cell adhesion molecule)
- EPO (erythropoietin)
- ESR1 (estrogen receptor 1)
- ESRRG (estrogen related receptor gamma)
- EXPH5 (exophilin 5)
- F9 (coagulation factor IX)
- FCN1 (ficolin 1)
- FCN2 (ficolin 2)
- FES (FES proto-oncogene, tyrosine kinase)
- FGFR2 (fibroblast growth factor receptor 2)
- FOSB (FosB proto-oncogene, AP-1 transcription factor subunit)
- GABRB3 (gamma-aminobutyric acid type A receptor subunit beta3)
- GHR (growth hormone receptor)
- GLS2 (glutaminase 2)
- GNAO1 (G protein subunit alpha o1)
- GPM6A (glycoprotein M6A)
- GYS2 (glycogen synthase 2)
- HAL (histidine ammonia-lyase)
- HGF (hepatocyte growth factor)
- HGFAC (HGF activator)
- HHIP (hedgehog interacting protein)
- HPD (4-hydroxyphenylpyruvate dioxygenase)
- HPGD (15-hydroxyprostaglandin dehydrogenase)
- IDO2 (indoleamine 2,3-dioxygenase 2)
- IGHA1 (immunoglobulin heavy constant alpha 1)
- IGHA2 (immunoglobulin heavy constant alpha 2 (A2m marker))
- IGHM (immunoglobulin heavy constant mu)
- IL13RA2 (interleukin 13 receptor subunit alpha 2)
- ITGB8 (integrin subunit beta 8)
- JCHAIN (joining chain of multimeric IgA and IgM)
- KBTBD11 (kelch repeat and BTB domain containing 11)
- KCND3 (potassium voltage-gated channel subfamily D member 3)
- KRT19 (keratin 19)
- KRT7 (keratin 7)
- LCAT (lecithin-cholesterol acyltransferase)
- LECT2 (leukocyte cell derived chemotaxin 2)
- LHX2 (LIM homeobox 2)
- LUM (lumican)
- LY6E (lymphocyte antigen 6 family member E)
- MARCO (macrophage receptor with collagenous structure)
- MFAP4 (microfibril associated protein 4)
- MT1X (metallothionein 1X)
- MT2A (metallothionein 2A)
- MUC6 (mucin 6, oligomeric mucus/gel-forming (gene/pseudogene))
- NAT1 (N-acetyltransferase 1)
- NAT2 (N-acetyltransferase 2)
- NPTX2 (neuronal pentraxin 2)
- NPY1R (neuropeptide Y receptor Y1)
- NRG1 (neuregulin 1)
- PAMR1 (peptidase domain containing associated with muscle regeneration 1)
- PBX1 (PBX homeobox 1)
- PEG3 (paternally expressed 3)
- PROM1 (prominin 1)
- PROM2 (prominin 2)
- PROZ (protein Z, vitamin K dependent plasma glycoprotein)
- PRSS8 (serine protease 8)
- RAB25 (RAB25, member RAS oncogene family)
- RALYL (RALY RNA binding protein like)
- RANBP3L (RAN binding protein 3 like)
- RDH16 (retinol dehydrogenase 16)
- SFRP1 (secreted frizzled related protein 1)
- SFRP5 (secreted frizzled related protein 5)
- SH3YL1 (SH3 and SYLF domain containing 1)
- SHBG (sex hormone binding globulin)
- SLC10A1 (solute carrier family 10 member 1)
- SLC22A1 (solute carrier family 22 member 1)
- SLC5A1 (solute carrier family 5 member 1)
- SLCO1B1 (solute carrier organic anion transporter family member 1B1)
- SLCO1B3 (solute carrier organic anion transporter family member 1B3)
- SLCO1B7 (solute carrier organic anion transporter family member 1B7 (putative))
- SPINT2 (serine peptidase inhibitor, Kunitz type 2)
- SPP2 (secreted phosphoprotein 2)
- SRD5A2 (steroid 5 alpha-reductase 2)
- SRPX (sushi repeat containing protein X-linked)
- STBD1 (starch binding domain 1)
- SYT9 (synaptotagmin 9)
- TACSTD2 (tumor associated calcium signal transducer 2)
- TFAP2C (transcription factor AP-2 gamma)
- THRSP (thyroid hormone responsive)
- TNFSF11 (TNF superfamily member 11)
- TREH (trehalase)
- VIPR1 (vasoactive intestinal peptide receptor 1)
- WNT11 (Wnt family member 11)
- ZG16 (zymogen granule protein 16)
